# mannose-1-phosphate guanylyltransferase (GTP) activity

Organism: Mus musculus
Source: Gene Ontology annotations
Aspect: molecular function
Evidence codes: IBA biological aspect of ancestor; IEA electronic annotation; ISO sequence orthology; ISS sequence or structural similarity

Catalysis of the reaction: alpha-D-mannose 1-phosphate + GTP = diphosphate + GDP-alpha-D-mannose.

Genes annotated directly (1):
- Gmppb (GDP-mannose pyrophosphorylase B): enables, IEA; ISO; ISS; IBA

Identifier: GO:0004475
Synonyms: GTP:mannose-1-phosphate guanylyltransferase activity
Parent terms: is a guanylyltransferase activity
